PGK1 (Homo sapiens): relations recorded in MSigDB transcription factor motif sets

PGK1 has its expression controlled by ESRRA; HIF1A [PMID 9436976, 10353251, 14645546, 23958427, 30448556]; NFIL3; STAT1; STAT2.